# amygdala (part 2 of 4)

Organism: Mus musculus
Source: Alliance of Genome Resources curated wild-type expression
Aspect: anatomical structure

Genes expressed here, continued:
- Ctsc: (TS28, RNA in situ) PMID:16602821
- Ctsd: (TS28, RNA in situ) PMID:16602821
- Ctsk: (TS28, RNA in situ) PMID:16602821
- Ctsl: (TS28, RNA in situ) PMID:16602821
- Cul5: (TS27, knock-in reporter) PMID:30269386; (TS26, knock-in reporter) PMID:30269386; 3 more
- Cux1: (TS28, RNA in situ) PMID:16602821; (TS22, RNA in situ) PMID:14681479
- Cx3cl1: (TS28, RNA in situ) PMID:16602821
- Cxadr: (TS27, RNA in situ) PMID:10814828
- Cxcl1: (TS28, RNA in situ) PMID:16602821
- Cxcl12: (TS28, RNA in situ) PMID:16602821; (TS22, RNA in situ) PMID:14681479
- Cxcl13: (TS28, RNA in situ) PMID:16602821
- Cxcl15: (TS28, RNA in situ) PMID:16602821
- Cxcl5: (TS28, RNA in situ) PMID:16602821
- Cxcl9: (TS28, RNA in situ) PMID:16602821
- Cxcr4: (TS28, RNA in situ) PMID:16602821
- Cxcr5: (TS28, RNA in situ) PMID:16602821
- Cxcr6: (TS28, RNA in situ) PMID:16602821
- Cxxc1: (TS28, RNA in situ) PMID:16602821
- Cybrd1: (TS28, RNA in situ) PMID:16602821
- Cyfip2: (TS28, RNA in situ) PMID:16602821
- Cygb: (TS28, RNA in situ) PMID:16899760
- Cyp19a1: (TS23, immunohistochemistry) PMID:26231585; (TS28, RNA in situ) PMID:16602821
- Cyp26b1: (TS28, RNA in situ) PMID:11744378
- Cyp27a1 (cytochrome P450, family 27, subfamily a, polypeptide 1): (TS28, RNA in situ) PMID:16602821
- Cyp4f13: (TS22, RNA in situ) PMID:14681479
- Cyp4v3: (TS28, RNA in situ) PMID:16602821
- Cyp51: (TS22, RNA in situ) PMID:14681479
- Cysltr1: (TS28, RNA in situ) PMID:16602821
- D16Ertd472e: (TS22, RNA in situ) PMID:14681479
- D630045J12Rik: (TS28, RNA in situ) PMID:16602821
- Dab1: (TS28, RNA in situ) PMID:16602821; (TS22, RNA in situ) PMID:14681479
- Dab2: (TS28, RNA in situ) PMID:16602821
- Dap3: (TS28, RNA in situ) PMID:16602821
- Dapk1: (TS28, RNA in situ) PMID:16602821
- Dars1: (TS22, RNA in situ) PMID:14681479
- Dazap1: (TS22, RNA in situ) PMID:14681479
- Dbnl: (TS28, RNA in situ) PMID:16602821
- Dcc: (TS28, RNA in situ) PMID:16602821
- Dclk1: (TS28, RNA in situ) PMID:16602821
- Dclk2: (TS22, RNA in situ) PMID:14681479
- Dcn: (TS28, RNA in situ) PMID:16602821
- Dcx: (TS28, RNA in situ) PMID:16602821
- Ddc: (TS22, RNA in situ) PMID:14681479
- Ddr1: (TS28, RNA in situ) PMID:16602821
- Ddr2 (discoidin domain receptor family, member 2): (TS28, RNA in situ) PMID:16602821
- Ddx17: (TS28, RNA in situ) PMID:16602821
- Dedd: (TS28, RNA in situ) PMID:16602821
- Defb11: (TS28, RNA in situ) PMID:16602821
- Dgcr2: (TS28, RNA in situ) PMID:16602821
- Dgcr6: (TS28, RNA in situ) PMID:16602821
- Dgcr8: (TS28, RNA in situ) PMID:16602821
- Dgkb: (TS28, RNA in situ) PMID:16602821
- Dgkg: (TS28, RNA in situ) PMID:16602821
- Dgkq: (TS28, RNA in situ) PMID:16602821
- Dguok: (TS28, RNA in situ) PMID:16602821
- Dhcr24: (TS28, RNA in situ) PMID:16602821
- Dhh: (TS28, RNA in situ) PMID:16602821
- Dhrs3: (TS28, RNA in situ) PMID:16602821
- Dhx57: (TS28, RNA in situ) PMID:16602821
- Dhx58: (TS28, RNA in situ) PMID:16602821
- Dio3: (TS22, RNA in situ) PMID:14681479
- Dip2b: (TS28, RNA in situ) PMID:16602821
- Diras1: (TS28, RNA in situ) PMID:16602821
- Dkk4: (TS22, RNA in situ) PMID:14681479
- Dld (dihydrolipoamide dehydrogenase): (TS22, RNA in situ) PMID:14681479
- Dlg1 (discs large MAGUK scaffold protein 1): (TS28, RNA in situ) PMID:16602821
- Dlg2: (TS28, RNA in situ) PMID:16602821
- Dlg3 (discs large MAGUK scaffold protein 3): (TS28, RNA in situ) PMID:16602821
- Dlg4: (TS28, RNA in situ) PMID:16602821
- Dlk1: (TS22, RNA in situ) PMID:14681479
- Dll1 (delta like canonical Notch ligand 1): (TS22, RNA in situ) PMID:14681479; (TS28, RNA in situ) PMID:16602821
- Dlst: (TS22, RNA in situ) PMID:14681479
- Dlx1 (distal-less homeobox 1): (TS28, RNA in situ) PMID:16602821; (TS22, RNA in situ) PMID:14681479
- Dlx2: (TS22, RNA in situ) PMID:10342446; (TS22, RNA in situ) PMID:14681479
- Dlx3: (TS22, RNA in situ) PMID:14681479; (TS28, RNA in situ) PMID:16602821
- Dlx5: (TS28, RNA in situ) PMID:16602821
- Dlx6: (TS22, RNA in situ) PMID:14681479; (TS28, RNA in situ) PMID:16602821
- Dmbt1: (TS28, RNA in situ) PMID:16602821
- Dmbx1: (TS28, RNA in situ) PMID:16602821
- Dmrt2: (TS26, RNA in situ) PMID:41630050
- Dmrta2 (doublesex and mab-3 related transcription factor like family A2): (TS22, RNA in situ) PMID:14681479
- Dmrtb1: (TS26, RNA in situ) PMID:41630050
- Dmtf1: (TS28, RNA in situ) PMID:16602821
- Dmtn (dematin actin binding protein): (TS28, RNA in situ) PMID:16602821
- Dnajb1: (TS28, RNA in situ) PMID:16602821
- Dnajb9 (DnaJ heat shock protein family (Hsp40) member B9): (TS22, RNA in situ) PMID:14681479
- Dnajc16: (TS22, RNA in situ) PMID:14681479
- Dnal4: (TS28, RNA in situ) PMID:16602821
- Dnm2: (TS28, RNA in situ) PMID:16602821
- Dnmt1: (TS28, RNA in situ) PMID:16602821
- Dnmt3a: (TS28, RNA in situ) PMID:16602821
- Doc2g (double C2, gamma): (TS28, RNA in situ) PMID:16602821
- Dock10: (TS28, RNA in situ) PMID:16602821
- Dock2: (TS28, RNA in situ) PMID:16602821
- Dock3: (TS28, RNA in situ) PMID:16602821
- Dock7 (dedicator of cytokinesis 7): (TS28, RNA in situ) PMID:16602821
- Dock8: (TS28, RNA in situ) PMID:16602821
- Dok1: (TS28, RNA in situ) PMID:16602821
- Dok4: (TS28, RNA in situ) PMID:16602821
- Dok5: (TS28, RNA in situ) PMID:16602821
- Dpf1: (TS22, RNA in situ) PMID:14681479; (TS28, RNA in situ) PMID:16602821
- Dpf2: (TS22, RNA in situ) PMID:14681479; (TS28, RNA in situ) PMID:16602821
- Dpf3: (TS28, RNA in situ) PMID:16602821
- Dppa1: (TS28, RNA in situ) PMID:16602821
- Dppa3: (TS28, RNA in situ) PMID:16602821
- Dpysl2 (dihydropyrimidinase-like 2): (TS28, RNA in situ) PMID:16602821; (TS22, RNA in situ) PMID:14681479
- Dpysl3: (TS22, RNA in situ) PMID:14681479
- Dpysl4: (TS22, RNA in situ) PMID:14681479
- Drd1: (TS22, RNA in situ) PMID:14681479; (TS28, RNA in situ) PMID:16602821
- Drd2: (TS28, RNA in situ) PMID:16602821
- Drd3: (TS28, RNA in situ) PMID:16602821
- Drd4: (TS28, RNA in situ) PMID:16602821
- Drd5: (TS28, RNA in situ) PMID:16602821
- Drg1: (TS22, RNA in situ) PMID:14681479
- Drosha: (TS28, RNA in situ) PMID:16602821
- Dscam: (TS28, RNA in situ) PMID:9426258
- Dtd1: (TS22, RNA in situ) PMID:14681479
- Dtna: (TS28, RNA in situ) PMID:16602821
- Dtnbp1: (TS28, RNA in situ) PMID:16602821
- Dtx1: (TS22, RNA in situ) PMID:14681479; (TS22, RNA in situ) PMID:17953485
- Dtx4: (TS28, RNA in situ) PMID:16602821
- Dusp1: (TS22, RNA in situ) PMID:14681479; (TS28, RNA in situ) PMID:16602821
- Dusp11: (TS28, RNA in situ) PMID:16602821
- Dusp12: (TS28, RNA in situ) PMID:16602821
- Dusp14: (TS28, RNA in situ) PMID:16602821
- Dusp16: (TS28, RNA in situ) PMID:16602821
- Dusp18: (TS28, RNA in situ) PMID:16602821
- Dusp2: (TS28, RNA in situ) PMID:16602821
- Dusp3: (TS28, RNA in situ) PMID:16602821
- Dusp6: (TS28, RNA in situ) PMID:16602821
- Dusp8: (TS28, RNA in situ) PMID:16602821
- Dusp9: (TS22, RNA in situ) PMID:14681479
- Dut: (TS28, RNA in situ) PMID:16602821
- Dvl1: (TS28, RNA in situ) PMID:16602821
- Dvl2: (TS28, RNA in situ) PMID:16602821
- Dynll1: (TS28, RNA in situ) PMID:16602821
- Dynlrb1: (TS28, RNA in situ) PMID:16602821
- Dyrk1a: (TS28, RNA in situ) PMID:16602821
- E2f4 (E2F transcription factor 4): (TS28, RNA in situ) PMID:16602821; (TS22, RNA in situ) PMID:14681479
- E2f6: (TS22, RNA in situ) PMID:14681479
- E2f8: (TS28, RNA in situ) PMID:16602821
- E4f1: (TS22, RNA in situ) PMID:14681479
- Ebag9: (TS28, RNA in situ) PMID:16602821
- Ebf1: (TS22, RNA in situ) PMID:14681479
- Ebf2: (TS25, RNA in situ) PMID:22421355; (TS28, RNA in situ) PMID:16602821; 1 more
- Ecel1: (TS28, RNA in situ) PMID:16602821
- Edf1: (TS28, RNA in situ) PMID:16602821
- Ednrb: (TS28, RNA in situ) PMID:16602821
- Eed: (TS28, RNA in situ) PMID:16602821
- Eef1a1: (TS28, RNA in situ) PMID:16602821
- Eef1a2: (TS28, RNA in situ) PMID:16602821
- Eef1b2: (TS28, RNA in situ) PMID:16602821
- Eef1e1: (TS28, RNA in situ) PMID:16602821
- Efna1: (TS22, RNA in situ) PMID:14681479; (TS28, RNA in situ) PMID:16602821
- Efna2 (ephrin A2): (TS28, RNA in situ) PMID:16602821
- Efna3: (TS22, RNA in situ) PMID:14681479; (TS28, RNA in situ) PMID:16602821
- Efna4 (ephrin A4): (TS28, RNA in situ) PMID:16602821
- Efna5: (TS28, RNA in situ) PMID:16602821; (TS22, RNA in situ) PMID:14681479
- Efnb1: (TS28, RNA in situ) PMID:16602821; (TS22, RNA in situ) PMID:14681479
- Efnb2: (TS28, RNA in situ) PMID:16602821
- Efnb3: (TS22, RNA in situ) PMID:17953485; (TS22, RNA in situ) PMID:14681479; 2 more
- Egfr: (TS28, RNA in situ) PMID:16602821
- Egr1: (TS28, RNA in situ) PMID:16602821
- Ehf (ets homologous factor): (TS28, RNA in situ) PMID:16602821
- Ehhadh: (TS28, RNA in situ) PMID:16602821; (TS22, RNA in situ) PMID:14681479
- Eif2b1: (TS28, RNA in situ) PMID:16602821
- Eif2b3 (eukaryotic translation initiation factor 2B, subunit 3): (TS28, RNA in situ) PMID:16602821
- Eif2b4: (TS28, RNA in situ) PMID:16602821
- Eif2b5: (TS28, RNA in situ) PMID:16602821
- Eif3a: (TS28, RNA in situ) PMID:16602821
- Eif3c: (TS28, RNA in situ) PMID:16602821
- Eif3h: (TS28, RNA in situ) PMID:16602821
- Eif4e3: (TS28, RNA in situ) PMID:16602821
- Eif4ebp1: (TS28, RNA in situ) PMID:16602821
- Elavl1: (TS28, RNA in situ) PMID:16602821
- Elavl2: (TS28, RNA in situ) PMID:16602821
- Elavl3: (TS28, RNA in situ) PMID:16602821
- Elavl4: (TS28, RNA in situ) PMID:16602821; (TS22, RNA in situ) PMID:22895702
- Elf2: (TS22, RNA in situ) PMID:14681479; (TS28, RNA in situ) PMID:16602821
- Elf3 (E74-like factor 3): (TS28, RNA in situ) PMID:16602821
- Elk1 (ETS transcription factor ELK1): (TS22, RNA in situ) PMID:14681479
- Elk3: (TS22, RNA in situ) PMID:14681479
- Elk4: (TS28, RNA in situ) PMID:16602821
- Elmo1: (TS28, RNA in situ) PMID:16602821; (TS28, RNA in situ) PMID:31521773
- Elmo2: (TS28, RNA in situ) PMID:16602821; (TS28, RNA in situ) PMID:31521773
- Elmo3: (TS28, RNA in situ) PMID:31521773; (TS28, RNA in situ) PMID:16602821
- Elovl2: (TS22, RNA in situ) PMID:14681479
- Emx1: (TS22, RNA in situ) PMID:10342446; (TS26, immunohistochemistry) PMID:9831645
- Emx2: (TS23, RNA in situ) PMID:21267068; (TS28, RNA in situ) PMID:16602821; 1 more
- En1: (TS28, RNA in situ) PMID:16602821
- En2: (TS28, RNA in situ) PMID:16602821
- Enah: (TS28, RNA in situ) PMID:16602821
- Enc1: (TS22, RNA in situ) PMID:14681479; (TS28, RNA in situ) PMID:16602821
- Eno1: (TS28, RNA in situ) PMID:16602821; (TS22, RNA in situ) PMID:14681479
- Eno2: (TS28, RNA in situ) PMID:16602821; (TS22, RNA in situ) PMID:14681479
- Eno3: (TS22, RNA in situ) PMID:14681479
- Enoph1: (TS22, RNA in situ) PMID:14681479
- Enpp1: (TS28, RNA in situ) PMID:16602821
- Enpp2: (TS28, RNA in situ) PMID:16602821; (TS22, RNA in situ) PMID:14681479
- Enpp5: (TS28, RNA in situ) PMID:16602821
- Ensa: (TS28, RNA in situ) PMID:16602821
- Entpd3: (TS22, RNA in situ) PMID:14681479
- Entpd4: (TS28, RNA in situ) PMID:16602821; (TS22, RNA in situ) PMID:14681479
- Entpd6: (TS22, RNA in situ) PMID:14681479
- Eomes: (TS28, RNA in situ) PMID:16602821; (TS22, RNA in situ) PMID:14681479; 1 more
- Epb41: (TS28, RNA in situ) PMID:16602821
- Epb41l2: (TS28, RNA in situ) PMID:16602821
- Epb41l3: (TS28, RNA in situ) PMID:16602821
- Epcam: (TS28, RNA in situ) PMID:16602821
- Epcip: (TS22, RNA in situ) PMID:14681479
- Epha1: (TS28, RNA in situ) PMID:16602821
- Epha2: (TS28, RNA in situ) PMID:16602821
- Epha3: (TS22, RNA in situ) PMID:14681479; (TS28, RNA in situ) PMID:16602821
- Epha4: (TS22, RNA in situ) PMID:14681479; (TS28, RNA in situ) PMID:16602821
- Epha5: (TS22, RNA in situ) PMID:9221918; (TS25, RNA in situ) PMID:9221918; 2 more
- Epha6: (TS28, RNA in situ) PMID:16602821
- Epha7: (TS28, RNA in situ) PMID:16602821; (TS22, RNA in situ) PMID:14681479; 2 more
- Epha8: (TS22, RNA in situ) PMID:14681479; (TS28, RNA in situ) PMID:16602821
- Ephb1: (TS28, RNA in situ) PMID:16602821
- Ephb2: (TS22, RNA in situ) PMID:14681479; (TS28, RNA in situ) PMID:16602821
- Ephb3: (TS28, RNA in situ) PMID:16602821
- Ephb6: (TS28, RNA in situ) PMID:16602821; (TS22, RNA in situ) PMID:14681479
- Eps8: (TS28, RNA in situ) PMID:16602821
- Epyc: (TS28, RNA in situ) PMID:16602821
- Erc2: (TS28, RNA in situ) PMID:16602821
- Ercc4: (TS28, RNA in situ) PMID:16602821
- Ercc5 (excision repair cross-complementing rodent repair deficiency, complementation group 5): (TS28, RNA in situ) PMID:16602821
- Erdr1x: (TS28, RNA in situ) PMID:16602821
- Erdr1y: (TS28, RNA in situ) PMID:16602821
- Erg: (TS22, RNA in situ) PMID:14681479
- Erh (ERH mRNA splicing and mitosis factor): (TS22, RNA in situ) PMID:14681479
- Ern2: (TS28, RNA in situ) PMID:16602821
- Esr1: (TS22, RNA in situ) PMID:14681479
- Esr2: (TS23, immunohistochemistry) PMID:17159139
- Esrra: (TS28, knock-in reporter)
- Esrrg: (TS28, knock-in reporter)
- Ess2: (TS28, RNA in situ) PMID:16602821
- Etf1: (TS28, RNA in situ) PMID:16602821
- Ets1: (TS22, RNA in situ) PMID:14681479
- Etv1: (TS28, RNA in situ) PMID:16602821; (TS26, RNA in situ) PMID:21368052; 1 more
- Etv3: (TS28, RNA in situ) PMID:16602821
- Etv5: (TS28, RNA in situ) PMID:16602821
- Etv6: (TS28, RNA in situ) PMID:16602821
- Evl: (TS28, RNA in situ) PMID:16602821
- Evx1: (TS28, RNA in situ) PMID:16602821
- Evx2: (TS28, RNA in situ) PMID:16602821
- Exosc6: (TS28, RNA in situ) PMID:16602821
- Ext2: (TS22, RNA in situ) PMID:14681479; (TS28, RNA in situ) PMID:16602821
- Extl3: (TS22, RNA in situ) PMID:14681479
- Ezr (ezrin): (TS22, RNA in situ) PMID:14681479
- F2r: (TS28, RNA in situ) PMID:16602821
- F2rl1 (F2R like trypsin receptor 1): (TS28, RNA in situ) PMID:16602821
- F2rl2: (TS28, RNA in situ) PMID:16602821
- F2rl3: (TS28, RNA in situ) PMID:16602821
- Fabp3: (TS22, RNA in situ) PMID:14681479
- Fabp4: (TS28, RNA in situ) PMID:16602821
- Fabp5: (TS28, RNA in situ) PMID:16602821
- Fabp7: (TS28, RNA in situ) PMID:16602821
- Fam131a: (TS28, RNA in situ) PMID:16602821
- Fam171b: (TS28, RNA in situ) PMID:16602821
- Fam193b: (TS28, RNA in situ) PMID:16602821
- Fam222b: (TS28, RNA in situ) PMID:16602821
- Fam234b: (TS28, RNA in situ) PMID:16602821
- Farp1: (TS28, RNA in situ) PMID:16602821
- Farp2: (TS28, RNA in situ) PMID:16602821
- Fars2: (TS22, RNA in situ) PMID:14681479
- Fbln5: (TS28, RNA in situ) PMID:16602821
- Fbxl5: (TS28, RNA in situ) PMID:16602821
- Fbxo38: (TS28, RNA in situ) PMID:16602821
- Fbxw2 (F-box and WD-40 domain protein 2): (TS28, RNA in situ) PMID:16602821
- Fcer1g: (TS28, RNA in situ) PMID:16602821
- Fdft1: (TS22, RNA in situ) PMID:14681479
- Fdps: (TS22, RNA in situ) PMID:14681479
- Fem1a: (TS28, RNA in situ) PMID:16602821
- Fem1b: (TS28, RNA in situ) PMID:16602821
- Fem1c: (TS28, RNA in situ) PMID:16602821
- Fer (FER tyrosine kinase): (TS28, RNA in situ) PMID:16602821
- Fes: (TS28, RNA in situ) PMID:16602821
- Fezf1: (TS23, RNA in situ) PMID:24723342; (TS26, RNA in situ) PMID:24723342
- Fezf2: (TS26, RNA in situ) PMID:24723342; (TS23, RNA in situ) PMID:24723342; 1 more
- Fgf1: (TS28, RNA in situ) PMID:16602821
- Fgf11: (TS22, RNA in situ) PMID:14681479; (TS28, RNA in situ) PMID:16602821
- Fgf12 (fibroblast growth factor 12): (TS22, RNA in situ) PMID:14681479
- Fgf13: (TS22, RNA in situ) PMID:14681479; (TS28, RNA in situ) PMID:10644718
- Fgf14: (TS22, RNA in situ) PMID:14681479; (TS22, RNA in situ) PMID:17953485; 1 more
- Fgf15: (TS22, RNA in situ) PMID:17953485; (TS22, RNA in situ) PMID:16123981; 1 more
- Fgf9: (TS22, RNA in situ) PMID:14681479
- Fgfr1: (TS28, RNA in situ) PMID:16602821; (TS22, RNA in situ) PMID:14681479
- Fgfr2: (TS28, RNA in situ) PMID:16602821; (TS22, RNA in situ) PMID:14681479
- Fgfr3: (TS22, RNA in situ) PMID:14681479; (TS28, RNA in situ) PMID:16602821
- Fgfr4: (TS28, RNA in situ) PMID:16602821; (TS22, RNA in situ) PMID:14681479
- Fgfrl1: (TS28, RNA in situ) PMID:16602821
- Fh1: (TS22, RNA in situ) PMID:14681479
- Fhl1 (four and a half LIM domains 1): (TS22, RNA in situ) PMID:14681479
- Fkbp2: (TS28, RNA in situ) PMID:16602821
- Fkbp7: (TS28, RNA in situ) PMID:16602821
- Fktn: (TS28, RNA in situ) PMID:16602821
- Flot1: (TS22, RNA in situ) PMID:14681479
- Flrt2 (fibronectin leucine rich transmembrane protein 2): (TS23, RNA in situ) PMID:21673655; (TS28, RNA in situ) PMID:16602821
- Flt1: (TS28, RNA in situ) PMID:16602821
- Flt3 (FMS-like tyrosine kinase 3): (TS28, RNA in situ) PMID:16602821
- Flt3l: (TS28, RNA in situ) PMID:16602821
- Flt4: (TS28, RNA in situ) PMID:16602821
- Fmo3: (TS28, RNA in situ) PMID:16602821
- Fmod: (TS28, RNA in situ) PMID:16602821
- Fmr1: (TS28, RNA in situ) PMID:16602821
- Fos: (TS26, immunohistochemistry) PMID:33504846
- Fosl2: (TS28, RNA in situ) PMID:7700631
- Foxa1: (TS28, RNA in situ) PMID:16602821
- Foxa2: (TS28, RNA in situ) PMID:16602821
- Foxa3: (TS28, RNA in situ) PMID:16602821
- Foxb2: (TS22, RNA in situ) PMID:14681479
- Foxc2: (TS28, RNA in situ) PMID:16602821
- Foxd1: (TS28, RNA in situ) PMID:16602821
- Foxd3: (TS28, RNA in situ) PMID:16602821
- Foxe3 (forkhead box E3): (TS22, RNA in situ) PMID:14681479
- Foxj2: (TS22, RNA in situ) PMID:14681479; (TS28, RNA in situ) PMID:16602821
- Foxk1: (TS28, RNA in situ) PMID:16602821
- Foxm1: (TS28, RNA in situ) PMID:16602821
- Foxn1: (TS28, RNA in situ) PMID:16602821
- Foxn4: (TS28, RNA in situ) PMID:16602821
- Foxo1 (forkhead box O1): (TS28, RNA in situ) PMID:16326148; (TS28, RNA in situ) PMID:16602821
- Foxo3: (TS28, RNA in situ) PMID:16602821
- Foxo4: (TS28, RNA in situ) PMID:16602821
- Foxo6: (TS28, RNA in situ) PMID:16326148
- Foxp1: (TS28, RNA in situ) PMID:12687690; (TS28, immunohistochemistry) PMID:12687690
- Foxp2: (TS28, RNA in situ) PMID:16602821; (TS28, RNA in situ) PMID:12687690; 1 more
- Foxp3: (TS28, RNA in situ) PMID:16602821
- Foxp4 (forkhead box P4): (TS28, RNA in situ) PMID:16602821
- Fras1: (TS28, RNA in situ) PMID:32333816
- Frat2: (TS22, RNA in situ) PMID:14681479
- Frem1 (Fras1 related extracellular matrix protein 1): (TS23, RNA in situ) PMID:21267068
- Frzb: (TS22, RNA in situ) PMID:14681479
- Fstl5: (TS28, RNA in situ) PMID:16602821
- Ftcd: (TS22, RNA in situ) PMID:14681479
- Fth1: (TS22, RNA in situ) PMID:14681479; (TS28, RNA in situ) PMID:16602821
- Ftsj3: (TS28, RNA in situ) PMID:16602821
- Fubp1: (TS28, RNA in situ) PMID:16602821
- Fubp3: (TS22, RNA in situ) PMID:14681479
- Fuca1: (TS22, RNA in situ) PMID:14681479
- Fuca2: (TS22, RNA in situ) PMID:14681479
- Fyco1: (TS28, RNA in situ) PMID:16602821
- Fyn: (TS22, RNA in situ) PMID:14681479
- Fzd1: (TS28, knock-in reporter)
- Fzd3: (TS22, RNA in situ) PMID:14681479
- Fzd6 (frizzled class receptor 6): (TS22, RNA in situ) PMID:14681479
- Fzd8: (TS28, knock-in reporter)
- G3bp1: (TS22, RNA in situ) PMID:14681479
- Gaa: (TS28, RNA in situ) PMID:16602821
- Gabbr1: (TS28, RNA in situ) PMID:16602821; (TS28, knock-in reporter)
- Gabpa: (TS22, RNA in situ) PMID:14681479
- Gabra1: (TS28, RNA in situ) PMID:16602821
- Gabra4 (gamma-aminobutyric acid type A receptor subunit alpha 4): (TS28, knock-in reporter)
- Gabra5: (TS23, RNA in situ) PMID:21862448; (TS22, RNA in situ) PMID:21862448; 1 more
- Gabra6: (TS28, RNA in situ) PMID:16602821
- Gabrb1: (TS22, RNA in situ) PMID:17953485; (TS22, RNA in situ) PMID:14681479
- Gabrb2: (TS22, RNA in situ) PMID:14681479; (TS22, RNA in situ) PMID:17953485; 1 more
- Gabrg1: (TS28, RNA in situ) PMID:16602821
- Gabrg2: (TS28, RNA in situ) PMID:16602821
- Gabrr2: (TS28, RNA in situ) PMID:16602821
- Gabrr3: (TS28, RNA in situ) PMID:16602821
- Gad1: (TS26, immunohistochemistry) PMID:21491541; (TS22, RNA in situ) PMID:14681479; 2 more
- Gad2: (TS22, RNA in situ) PMID:14681479; (TS22, RNA in situ) PMID:17953485
- Gak: (TS28, RNA in situ) PMID:16602821
- Gal (galanin and GMAP prepropeptide): (TS28, RNA in situ) PMID:16602821
- Galk2 (galactokinase 2): (TS22, RNA in situ) PMID:14681479
- Galnt1: (TS28, RNA in situ) PMID:16602821
- Galnt14: (TS22, RNA in situ) PMID:14681479
- Galnt17: (TS22, RNA in situ) PMID:14681479
- Galnt18: (TS22, RNA in situ) PMID:14681479
- Galnt5: (TS28, RNA in situ) PMID:16602821
- Gapdh: (TS22, RNA in situ) PMID:14681479
- Gars1: (TS22, RNA in situ) PMID:14681479
- Gart: (TS22, RNA in situ) PMID:14681479
- Gas1: (TS28, RNA in situ) PMID:16602821
- Gata2: (TS22, RNA in situ) PMID:14681479
- Gata6: (TS28, RNA in situ) PMID:16602821
- Gbp2: (TS22, RNA in situ) PMID:14681479
- Gbx2: (TS28, RNA in situ) PMID:8601031
- Gch1: (TS22, RNA in situ) PMID:14681479
- Gck: (TS22, RNA in situ) PMID:14681479
- Gcm2: (TS28, RNA in situ) PMID:16602821
- Gcnt1: (TS22, RNA in situ) PMID:14681479
- Gdi2: (TS22, RNA in situ) PMID:14681479
- Gdnf: (TS28, RNA in situ) PMID:16602821
- Gemin2: (TS28, RNA in situ) PMID:16602821
- Gfap: (TS28, RNA in situ) PMID:16602821; (TS26, immunohistochemistry) PMID:21491541
- Ggt7: (TS22, RNA in situ) PMID:14681479
- Ghitm: (TS22, RNA in situ) PMID:14681479
- Ghr: (TS28, RNA in situ) PMID:16602821
- Gins1: (TS22, RNA in situ) PMID:14681479
- Gja1: (TS22, RNA in situ) PMID:14681479
- Gja4: (TS28, RNA in situ) PMID:16602821
- Glce: (TS28, RNA in situ) PMID:16602821
- Gldc (glycine decarboxylase): (TS28, RNA in situ) PMID:16602821
- Gli1: (TS28, RNA in situ) PMID:16602821
- Gli2: (TS28, RNA in situ) PMID:16602821
- Gli3 (GLI-Kruppel family member GLI3): (TS28, RNA in situ) PMID:16602821
- Glo1: (TS28, RNA in situ) PMID:16602821
- Glra3: (TS28, knock-in reporter)
- Glrb (glycine receptor, beta subunit): (TS22, RNA in situ) PMID:14681479
- Gls: (TS22, RNA in situ) PMID:14681479
- Glud1: (TS28, RNA in situ) PMID:16602821
- Glul: (TS28, RT-PCR) PMID:39032541
- Glycam1: (TS28, RNA in situ) PMID:16602821
- Gm20186: (TS22, RNA in situ) PMID:14681479
- Gm4129: (TS28, RNA in situ) PMID:16602821
- Gmppa (GDP-mannose pyrophosphorylase A): (TS28, RNA in situ) PMID:16602821
- Gmps: (TS22, RNA in situ) PMID:14681479
- Gna12: (TS28, RNA in situ) PMID:16602821
- Gna13: (TS28, RNA in situ) PMID:16602821
- Gnai2 (G protein subunit alpha i2): (TS22, RNA in situ) PMID:14681479
- Gnao1: (TS22, RNA in situ) PMID:14681479; (TS28, immunohistochemistry) PMID:18729205
- Gnaq: (TS28, RNA in situ) PMID:16602821
- Gnas: (TS28, RNA in situ) PMID:16602821
- Gng7: (TS28, RNA in situ) PMID:16602821
- Got1: (TS22, RNA in situ) PMID:14681479
- Got2: (TS22, RNA in situ) PMID:14681479
- Gp1bb: (TS28, RNA in situ) PMID:16602821
- Gpam: (TS22, RNA in situ) PMID:14681479
- Gpd2: (TS22, RNA in situ) PMID:14681479
- Gphn (gephyrin): (TS28, RNA in situ) PMID:16602821
- Gpi1: (TS22, RNA in situ) PMID:14681479
- Gpr12: (TS28, RNA in situ) PMID:12574419
- Gpr139 (G protein-coupled receptor 139): (TS26, RNA in situ) PMID:16378626
- Gpr151: (TS26, RNA in situ) PMID:15111018
- Gpr158: (TS28, RNA in situ) PMID:16602821
- Gpr183: (TS28, RNA in situ) PMID:16602821
- Gpr19 (G protein-coupled receptor 19): (TS28, knock-in reporter)
- Gpr3: (TS28, knock-in reporter)
- Gpr37: (TS28, knock-in reporter); (TS28, RNA in situ) PMID:16602821
- Gpr50: (TS28, immunohistochemistry) PMID:22860215
- Gpr6: (TS28, RNA in situ) PMID:16602821; (TS28, knock-in reporter)
- Gpr88 (G-protein coupled receptor 88): (TS22, RNA in situ) PMID:14681479
- Gprin1: (TS27, RNA in situ) PMID:18729205; (TS23, RNA in situ) PMID:18729205; 3 more
- Gprin2 (G protein regulated inducer of neurite outgrowth 2): (TS28, RT-PCR) PMID:39032541
- Gpt: (TS22, RNA in situ) PMID:14681479
- Gpt2: (TS22, RNA in situ) PMID:14681479
- Gpx1: (TS22, RNA in situ) PMID:14681479
- Gpx6: (TS22, RNA in situ) PMID:14681479
- Grhl1: (TS28, RNA in situ) PMID:16602821
- Gria1: (TS22, RNA in situ) PMID:17953485; (TS22, RNA in situ) PMID:14681479
- Gria2: (TS28, RT-PCR) PMID:39032541; (TS28, RNA in situ) PMID:16602821
- Grid1: (TS28, RNA in situ) PMID:16602821
- Grik1: (TS22, RNA in situ) PMID:14681479; (TS28, RT-PCR) PMID:39032541
- Grik3: (TS28, RT-PCR) PMID:39032541
- Grin1: (TS22, RNA in situ) PMID:14681479; (TS22, RNA in situ) PMID:17953485; 1 more
- Grin2a: (TS28, RNA in situ) PMID:16602821
- Grin2b (glutamate receptor, ionotropic, NMDA2B (epsilon 2)): (TS28, western) PMID:21576927; (TS28, RNA in situ) PMID:16602821
- Grin2c: (TS28, RNA in situ) PMID:16602821
- Grin3b (glutamate receptor, ionotropic, NMDA3B): (TS28, RNA in situ) PMID:16602821
- Grk2: (TS28, RNA in situ) PMID:16602821
- Grk3: (TS28, RNA in situ) PMID:16602821
- Grk5: (TS28, knock-in reporter)
- Grm1: (TS28, RNA in situ) PMID:16602821; (TS22, RNA in situ) PMID:17953485; 2 more
- Grm3: (TS28, RNA in situ) PMID:16602821; (TS22, RNA in situ) PMID:14681479; 2 more
- Grm4: (TS28, RNA in situ) PMID:16602821
- Grm5: (TS28, RNA in situ) PMID:16602821
- Grm8: (TS28, RNA in situ) PMID:16602821
- Grn: (TS28, immunohistochemistry) PMID:20737593; (TS28, knock-in reporter) PMID:20737593
- Grtp1: (TS28, RNA in situ) PMID:16602821
- Gsc2: (TS28, RNA in situ) PMID:16602821
- Gsk3a: (TS28, RNA in situ) PMID:16602821
- Gsk3b: (TS28, RNA in situ) PMID:16602821; (TS28, knock-in reporter)
- Gsn: (TS28, RNA in situ) PMID:16602821
- Gss: (TS22, RNA in situ) PMID:14681479
- Gstm2: (TS28, RNA in situ) PMID:16602821
- Gstm5: (TS22, RNA in situ) PMID:14681479
- Gstm7: (TS28, RNA in situ) PMID:16602821
- Gstp1: (TS28, RNA in situ) PMID:16602821
- Gsx1: (TS22, RNA in situ) PMID:14681479
- Gtf2e1: (TS22, RNA in situ) PMID:14681479
- Gtf3c2: (TS22, RNA in situ) PMID:14681479
- Gtpbp2: (TS28, RNA in situ) PMID:16602821
- Guca1a: (TS28, RNA in situ) PMID:16602821
- Gucy1a1: (TS22, RNA in situ) PMID:14681479
- Gucy1b1: (TS22, RNA in situ) PMID:14681479
- Gusb: (TS22, RNA in situ) PMID:14681479
- Gzmk: (TS27, RNA in situ) PMID:10407175; (TS26, RNA in situ) PMID:10407175
- H13: (TS28, RNA in situ) PMID:12972007
- H2-Aa: (TS28, RNA in situ) PMID:16602821
- H2bc4: (TS22, RNA in situ) PMID:14681479
- Habp4: (TS28, RNA in situ) PMID:16602821
- Hacd3: (TS28, RNA in situ) PMID:16602821
- Hacd4: (TS28, RNA in situ) PMID:16602821
- Hace1: (TS28, RNA in situ) PMID:16602821
- Hacl1: (TS28, RNA in situ) PMID:16602821
- Hadha: (TS22, RNA in situ) PMID:14681479
- Hagh: (TS22, RNA in situ) PMID:14681479
- Hap1: (TS22, RNA in situ) PMID:14681479
- Hars1: (TS22, RNA in situ) PMID:14681479
- Haus6: (TS22, RNA in situ) PMID:14681479
- Hbb-bs: (TS28, RNA in situ) PMID:16602821
- Hcfc2: (TS28, RNA in situ) PMID:16602821
- Hcrt: (TS28, RNA in situ) PMID:16602821
- Hdac1: (TS28, RNA in situ) PMID:16602821
- Hdac10: (TS28, RNA in situ) PMID:16602821
- Hdac2: (TS28, RNA in situ) PMID:16602821
- Hdac3: (TS28, RNA in situ) PMID:16602821
- Hdac5 (histone deacetylase 5): (TS28, RNA in situ) PMID:16602821
- Hdac6: (TS28, RNA in situ) PMID:16602821
- Hddc3: (TS28, RNA in situ) PMID:16602821
- Hecw1: (TS22, RNA in situ) PMID:14681479
- Helz2: (TS22, RNA in situ) PMID:14681479
- Herc2: (TS28, knock-in reporter) PMID:27528230
- Herc3: (TS28, RNA in situ) PMID:16602821
- Hes1: (TS28, RNA in situ) PMID:16602821
- Hes3: (TS22, RNA in situ) PMID:14681479
- Hes5 (hes family bHLH transcription factor 5): (TS28, RNA in situ) PMID:16602821
- Hes6: (TS22, RNA in situ) PMID:14681479; (TS28, RNA in situ) PMID:16602821
- Hexb: (TS22, RNA in situ) PMID:14681479
- Hgd: (TS22, RNA in situ) PMID:14681479
- Hgf: (TS28, RNA in situ) PMID:16602821
- Hgh1: (TS28, RNA in situ) PMID:16602821
- Hgsnat: (TS28, RNA in situ) PMID:16602821
- Hhex: (TS28, RNA in situ) PMID:16602821
- Hibadh: (TS28, RNA in situ) PMID:16602821
- Hif1a: (TS28, RNA in situ) PMID:16602821
- Hip1r: (TS28, RNA in situ) PMID:24712472; (TS25, RNA in situ) PMID:24712472; 1 more
- Hipk2: (TS22, RNA in situ) PMID:14681479
- Hira (histone cell cycle regulator): (TS28, RNA in situ) PMID:16602821
- Hk1: (TS22, RNA in situ) PMID:14681479
- Hk2: (TS22, RNA in situ) PMID:14681479
- Hmgcs1 (3-hydroxy-3-methylglutaryl-Coenzyme A synthase 1): (TS22, RNA in situ) PMID:14681479
- Hmgn1 (high mobility group nucleosomal binding domain 1): (TS22, RNA in situ) PMID:14681479
- Hnrnpab: (TS28, RNA in situ) PMID:16602821
- Hnrnpd: (TS28, RNA in situ) PMID:16602821
- Hnrnpdl: (TS28, RNA in situ) PMID:16602821; (TS22, RNA in situ) PMID:14681479
- Hnrnph3: (TS28, RNA in situ) PMID:16602821
- Homer1: (TS22, RNA in situ) PMID:14681479; (TS28, RNA in situ) PMID:16602821
- Hoxa2: (TS22, RNA in situ) PMID:14681479
- Hoxa9: (TS28, RNA in situ) PMID:16602821
- Hoxc5: (TS28, RNA in situ) PMID:16602821
- Hprt1: (TS28, RNA in situ) PMID:16602821
- Hrk: (TS27, RNA in situ) PMID:17535852
- Hs6st1: (TS22, RNA in situ) PMID:14681479
- Hsd17b10: (TS22, RNA in situ) PMID:14681479
- Hsd3b1: (TS22, RNA in situ) PMID:14681479
- Hsd3b4: (TS22, RNA in situ) PMID:14681479
- Hsd3b8: (TS22, RNA in situ) PMID:14681479
- Hsd3b9 (hydroxy-delta-5-steroid dehydrogenase, 3 beta- and steroid delta-isomerase 9): (TS22, RNA in situ) PMID:14681479
- Hsp90ab1: (TS28, RNA in situ) PMID:16602821
- Hspa12a: (TS28, RNA in situ) PMID:16602821
- Hspa12b: (TS28, RNA in situ) PMID:16602821
- Hspb7: (TS22, RNA in situ) PMID:14681479
- Hspb8: (TS28, RNA in situ) PMID:22213583
- Htr1a: (TS27, RNA in situ) PMID:16824687; (TS22, RNA in situ) PMID:16824687; 2 more
- Htr1b: (TS27, RNA in situ) PMID:16824687; (TS28, RNA in situ) PMID:16602821; 2 more
- Htr1d: (TS22, RNA in situ) PMID:16824687; (TS24, RNA in situ) PMID:16824687; 2 more
- Htr1f: (TS24, RNA in situ) PMID:16824687; (TS28, RNA in situ) PMID:16602821; 3 more
- Htr2a: (TS28, RNA in situ) PMID:16602821
- Htr2b: (TS28, RNA in situ) PMID:16602821
- Htr2c: (TS28, RNA in situ) PMID:16602821
- Htr3a: (TS28, RNA in situ) PMID:16602821
- Htr4: (TS28, RNA in situ) PMID:16602821; (TS28, immunohistochemistry) PMID:19998416
- Htr5a: (TS28, RNA in situ) PMID:16602821
- Htr5b: (TS28, RNA in situ) PMID:16602821
- Htr7: (TS28, knock-in reporter)
- Iars2: (TS22, RNA in situ) PMID:14681479
- Icam2: (TS28, RNA in situ) PMID:16602821
- Ide: (TS22, RNA in situ) PMID:14681479
- Idh1: (TS22, RNA in situ) PMID:14681479
- Idh2: (TS22, RNA in situ) PMID:14681479
- Idh3a: (TS22, RNA in situ) PMID:14681479
- Idh3b: (TS22, RNA in situ) PMID:14681479
- Idh3g: (TS22, RNA in situ) PMID:14681479
- Ier5: (TS28, RNA in situ) PMID:16602821
- Ifi44 (interferon-induced protein 44): (TS28, RNA in situ) PMID:16602821
- Ifnar1 (interferon (alpha and beta) receptor 1): (TS28, RNA in situ) PMID:16602821
- Ifngr2: (TS22, RNA in situ) PMID:14681479
- Igdcc3 (immunoglobulin superfamily, DCC subclass, member 3): (TS28, RNA in situ) PMID:16602821
- Igf1: (TS28, RNA in situ) PMID:16602821
- Igf2: (TS22, RNA in situ) PMID:14681479
- Igfbp2: (TS28, RNA in situ) PMID:16602821
- Igfbp5: (TS28, RNA in situ) PMID:16602821
- Igfbpl1: (TS22, RNA in situ) PMID:14681479; (TS22, RNA in situ) PMID:17953485; 1 more
- Ikzf4: (TS28, RNA in situ) PMID:16602821
- Inka2: (TS24, RNA in situ) PMID:26292052; (TS28, RNA in situ) PMID:26292052
- Inpp4b: (TS22, RNA in situ) PMID:14681479
- Insig2: (TS28, RNA in situ) PMID:16602821
- Insm2: (TS28, RNA in situ) PMID:16602821

Identifier: EMAPA:32672
Parent terms: part of basal ganglia
Child terms with annotated genes: amygdalohippocampal area (11); amygdalopiriform transition area (6); anterior amygdaloid area (4); anterior cortical amygdaloid nucleus (5); basolateral amygdaloid nucleus (43); basomedial amygdaloid nucleus (19); central amygdaloid nucleus (28); cortical amygdaloid nucleus (25); intercalated amygdaloid nucleus (2); lateral amygdaloid nucleus (29); medial amygdaloid nucleus (45); posterior amygdaloid nucleus (1)
